Gene set: Carcinoma, Hepatocellular_Hepatic Tissue_GSE2127
Species: Homo sapiens
Database: Harmonizome dataset GEO Signatures of Differentially Expressed Genes for Diseases
Study: GSE2127
Link: http://www.ncbi.nlm.nih.gov/geo/query/acc.cgi?acc=GSE2127
Set type: disease perturbation
Association: gene-disease associations by differential expression of gene following disease perturbation
Measurement: gene expression by microarray

Increased expression (300):
TMEM41B, USP20, ZNF260, RRAS, SERF2, ARF1, SNX4, ACTR3, KRT18, TM9SF4, TANC1, BZW1, SDCBP, C1orf52, NEK2, PLIN3, MEOX1, REEP5, QNG1, WWTR1, ZNHIT1, CSF2RA, KCTD10, GNPNAT1, FKBP1A,
NAPA, DHX38, NFE2L2, CASP3, RHOC, BCAR1, GNG12, MYADM, CTRC, SLC23A2, MYO18A, TUBA1B, TWF1, NAGK, MYO9B, C1GALT1C1, DNAJC7, IFIH1, PLSCR1, WDR1, TPD52, YY1, HSBP1, MCM5, COPA,
PSMD8, PDLIM7, TPP1, CLPTM1L, HEXA, ZWINT, PGM2, ANTXR2, CTDNEP1, MYL12B, SEPTIN8, CDK4, PHOX2A, USP9X, C15orf40, YWHAZ, CCNB1, CHCHD4, S1PR4, LAMTOR3, SCAMP5, CEP19, NCKAP1, TSPO, TMEM62,
GTPBP2, RAB20, GMFB, UBE2C, RMND5B, ANK3, CTSD, TMEM9B, PRELID1, H1-2, SYT12, PRUNE1, CENPT, TRMT1, CAMK1, SPP2, CPLX2, CYTH1, FEM1B, KIAA0319L, MAP2K7, TUSC3, OTUD7B, SKA2, NKIRAS2,
CHMP4B, CD82, EIF6, POLR2H, NUDT3, NHP2, PEA15, FBXO11, ACTA2, NPC2, DDX1, SPG11, CD93, PITPNA, LTN1, SCYL1, WARS1, TMC6, UNC5B, VPS37C, HSPA8, PIGM, SLC39A11, SRD5A3, PPP3CB,
ARHGAP18, ATP6V0E1, ASAH1, LAMP1, AFG3L2, IL10RB, RIOX2, MPDU1, CLN3, EIF4E2, YWHAQ, PRKCI, EHD4, RXYLT1, ANXA7, ATP6V0B, SLC48A1, MTMR2, SURF4, NOS3, CLTB, HUNK, GNB1, BAP1, AP2M1,
NAIP, LANCL1, TRAPPC2L, EIF4ENIF1, PAPSS1, COL4A1, UAP1L1, CNN3, BMPR1A, KANSL2, SIGIRR, RRAS2, ACTRT1, DLL4, PPIA, RUSF1, SPRTN, SEC23IP, ARHGAP45, ATP6AP2, UGP2, EIF4A1, BCAM, BCL2L11, KANSL1,
DRAP1, GOLGA7, XPNPEP1, APBB3, NDFIP2, SLC6A8, STARD3, PITPNM1, SAV1, TAX1BP3, RAB43, PIK3C2A, AXIN1, LYSMD2, CSNK1E, TBC1D20, BRCC3, GTF2E2, GABARAP, MYBBP1A, FUNDC1, PAFAH1B2, MAGEE1, SORT1, BAX,
ACOT9, ARPC1B, HLA-E, KLF3, WDR82, RAB31, CUTA, SLC5A6, KLF6, NR1D2, FBF1, GSS, ICAM1, RHBDF1, CHST14, P2RX4, TMEM106A, RNF141, TSC22D4, DNAJA2, GLMP, MCM3, EOGT, PIP5K1A, ADGRG3,
KBTBD2, TIMM8A, CYB5R1, EZH2, COMTD1, SPNS1, YWHAH, GPAA1, PTPN2, RALY, ATP6V0C, MKI67, C1D, STRN3, EIF4E, LRRC59, ASXL1, MRRF, ST7L, CCDC88A, ATP6V1C1, COMMD9, POLR2G, CRAMP1, CTNNB1,
MYCBP, TMC4, EPS15L1, RNF208, VGLL4, CALML4, TXNDC9, SH3BGRL3, APPL2, DHX32, HYCC1, LSM4, YWHAB, RPL13, SLC39A4, ADD1, SLC10A3, SERINC1, GRWD1, CTTN, DYNLL1, MYCBP2, SPCS1, PYGB, METTL21A,
ALDOA, DOLK, AGAP1, BRCA2, SMAD1, DNPEP, SNAP23, PKIG, SMC4, HTR6, SOCS5, PRMT2IP, CDC42EP1, H2AX, SELENOH, CYTH2, ST3GAL2, NFKB1, YWHAE, LIN7C, DNAJC13, ESM1, LY96, KANK3, HMG20A

Decreased expression (300):
IYD, FAH, ADK, ACADVL, ANKRD33B, CAMLG, AKAP1, MRPS12, MRPL4, PPM1B, NUP88, SPNS2, PCARE, MTMR4, TPRKB, ECSIT, FUCA1, NDUFB9, MRPS2, AURKAIP1, NDUFAF3, RAP1A, EMC6, CPPED1, NDUFB11,
FERMT2, MRPL39, ZMPSTE24, COL18A1, SARDH, CLPX, NAXD, SYNJ2BP, DNAJA3, TMEM205, DDRGK1, NDUFB7, PPP6C, UBE2Z, PAICS, LYRM2, ENDOU, NIPSNAP1, TTC36, ATP5PD, COX18, ATP5MK, NGFR, CYC1, FCGBP,
ATG7, RNF5, BCL2L2, CLYBL, PSMG3, RAB17, UBE2J2, CRADD, MIB1, NDUFV2, REPIN1, ELP4, MPDZ, MTMR9, RAF1, PCNP, NDUFA11, LMAN2, DCTN3, PXMP2, MARK1, UBE2L3, SUCLA2, TMEM242, APOC4,
AKAP8L, TOLLIP, NRP1, CTSH, CACUL1, NDFIP1, FBL, ARMC1, FANCL, MSRA, PHB2, NDUFA12, ECI1, TPRG1L, DELE1, ABCA8, FIZ1, ZDHHC4, PPP3CA, PKD2, EMG1, WRNIP1, STARD8, SPOP, SDHB,
HPN, METTL8, MED8, SLC16A2, ABCC6, KLKB1, CEPT1, SLC25A23, SEC14L2, UBA1, IVD, PEX16, XPO4, PIPOX, NDUFA9, NINJ1, RNF103, RNF144B, MRPS7, OPA1, SDR42E1, VPS72, RBPMS2, SYTL2, ECPAS,
INPP5B, ACAA2, ST8SIA2, NSMCE4A, MZT2A, ADAMDEC1, TYSND1, CASD1, PROZ, NCOR1, SMC3, ACAD8, BLTP2, MFAP2, PCCB, HDHD3, ISLR, GGPS1, PAN2, ETHE1, ACO1, GJA5, SNRPD2, YTHDF2, SEC63,
MRPL55, SCGB3A1, RNF167, CTU1, CAPRIN1, ATP5PO, HIGD2A, MARCHF6, SLC6A12, TMED2, RXFP2, DMGDH, NDUFC1, PEX5, DERA, GALT, CD302, LETM1, SLC31A1, GLRX2, ATP5PB, F13B, UBQLN4, ELAC2, NRBF2,
TMEM120B, CDC37L1, STARD10, NDUFB3, NDUFV1, SCARB2, RNF214, NDUFB6, DIAPH1, BHMT, PDS5A, COMMD7, EMC10, LASP1, NFYC, BORCS5, ELAVL1, WBP11, SEC16A, MTHFR, MKRN2, PPA2, NDUFA13, COX5A, GDF9,
UQCRB, ARAP1, SDHA, PRSS12, TADA2A, WDR33, RHOT1, PPP4R3B, USP48, HIPK3, CSE1L, NDUFAF1, PPP2R1B, RANGRF, PSMB3, ENPP3, RBP4, FNBP4, MAN1A1, PTCD2, ELP2, AADAT, ARHGEF10, G3BP2, ATP5F1D,
SNF8, ECHS1, ASB6, SLC27A5, DNAJC11, S100A1, CTSF, PDCD7, DCAF11, WNT6, POLB, BCL2L15, ACSL1, HOGA1, NDUFS3, DHX36, SOD2, GET3, NDUFB5, RIBC1, EIF4H, MRPL14, DOLPP1, RBMS2, MBP,
EIF2B4, MFHAS1, GRID2, NDUFS1, UPF3B, ATP5MF, RCC1L, UVRAG, MEN1, GATM, RAD50, NAT8B, ATG5, NCOA5, COX6A1, MRM3, PSMB6, SYNE2, EDEM1, TARS1, ATP5MC3, RNF130, HPS3, PEX13, ENPP5,
LIG3, SLC25A46, ITPR1, KCTD20, SCP2, RPH3A, SHFL, FOXRED1, TK2, MANBAL, CYP11B1, NDUFS7, BRS3, DAG1, AHCTF1, TRIT1, GCAT, MTRES1, MOCS2, STK16, CTNNBL1, TIMM44, GNMT, MAN2A1, COQ5
